Gene list: MP:0009118 increased white fat cell size
Species: Mus musculus
Database: Enrichr library MGI Mammalian Phenotype 2017
Set type: genes associated with a phenotype

Genes (15):
- Esr1 (estrogen receptor 1 (alpha))
- Mc3r (melanocortin 3 receptor)
- Snap25 (synaptosomal-associated protein 25)
- Ces1g (carboxylesterase 1G)
- Wdr13 (WD repeat domain 13)
- Akr1b10 (aldo-keto reductase family 1, member B10)
- Lep (leptin)
- Fgf21 (fibroblast growth factor 21)
- Ppargc1b (peroxisome proliferative activated receptor, gamma, coactivator 1 beta)
- Nos3 (nitric oxide synthase 3, endothelial cell)
- Fgl1 (fibrinogen-like protein 1)
- Prdx3 (peroxiredoxin 3)
- Oma1 (OMA1 zinc metallopeptidase)
- Tbc1d4 (TBC1 domain family, member 4)
- Pon3 (paraoxonase 3)
